ULIT_125, allen brain
Homo sapiens, Human Reference Atlas ASCT+B tables

Located in: cerebral cortex
Organ: allen brain
References: Siletti, Kimberly et al. 2022. "Transcriptomic diversity of cell types across the adult human brain." bioRxiv. https://doi.org/10.1101/2022.10.12.511898; https://doi.org/10.1101/2022.10.12.511898

Gene markers (4):
LINC01331, LINC02306, RP11-335E8.3, CYP1B1-AS1
